Relations of Homo sapiens CYP3A4 in curated interaction databases, through Pathway Commons

CYP3A4 interacts with AMFR (BioGRID) [PMID 19103148, 21209460, 22101235, 25451919]; CYB5A (BioGRID) [PMID 15680923]; CYP2C9 (BioGRID) [PMID 20215413]; CYP3A5 (BioGRID) [PMID 33961781]; FANCG (IntAct) [PMID 32814053]; GK (BioGRID) [PMID 21988832]; HSPA8 (BioGRID) [PMID 25451919]; LIAT1 (IntAct) [PMID 32814053]; PGRMC1 (IntAct/BioGRID) [PMID 21081644]; POR (BioGRID) [PMID 15680923]; PRKACA (BioGRID) [PMID 22101235]; PRKCA (BioGRID) [PMID 22101235]; STUB1 (BioGRID) [PMID 19103148, 22101235, 25451919]; UBE2D1 (BioGRID) [PMID 25451919]; UBE2G1 (BioGRID) [PMID 25451919]; UGT1A1 (BioGRID) [PMID 15486048]; UGT1A6 (BioGRID) [PMID 15486048]; UGT2B7 (IntAct/BioGRID/HPRD) [PMID 15486048, 15611481, 19158361, 24366439].